Term: adenocarcinoma cell
Species: Homo sapiens
Database: TISSUES (Jensen lab), knowledge channel; confidence from 1 to 5
Description: A cell of a cancer that begins in cells that line certain internal organs and that have glandular (secretory) properties.
Identifier: BTO:0000604
Parent terms: is a carcinoma cell
Child terms with annotated genes: colorectal adenocarcinoma cell (77); gastric adenocarcinoma cell (26); renal cell carcinoma cell (67); breast cancer cell (280); pancreatic cancer cell (27); hepatoma cell (260); uterine adenocarcinoma cell (46); duodenal adenocarcinoma cell (1); prostate adenocarcinoma cell (9)
Aspect: BrendaTissueOBO

Genes annotated directly: confidence 4, UniProtKB-RC (788):
61E3.4.4-001, A8K613_HUMAN, A8K854_HUMAN, AARS1, ABCA5, ABCB5, ABCB6, ABCE1, ABCG2, ABHD2, ABHD6, ABI1, ABLIM3, ACACA, ACBD4, ACIN1, ACSL5, ACSS3, ACTBL2, ACTN4, ADAM15, ADAM9, ADGRE5, ADHFE1, ADI1,
AHNAK2, ALAS1, ALKBH5, AMDHD1, ANAPC5, ANGEL1, ANK3, ANKRD50, ANKRD6, ANXA13, ANXA2, ANXA7, AP5M1, APOF, ARHGAP35, ARHGEF28, ARL5B, ARMC10, ARPIN, ARPIN-AP3S2, ASMTL, ASNSD1, ASPM, ATF5, ATIC,
ATP13A1, ATP9A, AVPR2, AXIN1, AZI2, B3GALT1, B3GALT5, B4DF76_HUMAN, B4GALT5, BARD1, BAZ2B, BCAR1, BCR, BFAR, BIRC5, BLID, BLTP2, BOD1L1, BPHL, BRAF, BRAP, BTF3, C1orf116, C1orf56, C2orf42,
C9orf78, CA12, CA9, CACTIN, CACYBP, CAD, CADPS2, CALCR, CALML5, CAMK2B, CAMK2D, CAMLG, CANT1, CAPZA2, CARMIL1, CARS2, CASC3, CASZ1, CAV2, CCAR1, CCDC134, CCDC40, CCN4, CCNT1, CCT3,
CCT7, CCT8, CD164, CD274, CD44, CDC20, CDC37L1, CDH17, CDK1, CDK5RAP3, CEACAM1, CENPE, CENPF, CEP162, CEP170B, CEP290, CEP85, CEP85L, CES2, CFAP298, CHAF1A, CHD7, CHEK1, CHP2, CHRNA7,
CLDN7, CLIC5, CLTC, CMAS, COA4, COL28A1, COL4A3, COP1, COPRS, CORO7, CORO7-PAM16, CPN2, CPSF3, CRISPLD1, CRTC3, CRYAB, CSTF3, CTAG2, CTC1, CTNNA1, CTNNB1, CTSB, CTSO, CUL1, CWC22,
CYFIP1, CYP4Z1, DCAF1, DCAF11, DCAF12, DDOST, DDX21, DDX31, DEAF1, DEPDC1, DEPDC1B, DGAT2, DGCR8, DGKD, DHRS2, DHX33, DIAPH1, DIAPH3, DIP2A, DNAJA2, DNAJA3, DNAJC11, DNM1L, DPP8, DTD1,
DTL, DUS2, EBAG9, ECD, ECI2, EGLN2, EHD4, EIF2B3, EIF3A, EIF3E, EIF3M, EIF6, ELMOD3, EMC10, ENAH, ENGASE, EPAS1, EPHB2, ERBB2, ERBB4, EREG, ERH, ERMP1, ESR1, ESRP2,
ESYT1, ETNK2, ETV5, EVPL, EXOSC2, FAM120C, FASTKD4, FBLIM1, FBXO11, FBXO45, FBXO9, FERMT1, FGF2, FIBP, FKBP4, FNBP1L, FOCAD, FOXH1, FTH1, G2E3, GABPB1, GABRA5, GABRB2, GAL3ST1, GALNT2,
GALNT6, GAPDH, GBA1, GCC1, GCC2, GCKR, GEMIN2, GEMIN8, GGT1, GID8, GLP1R, GLS2, GNAL, GNL2, GOLGA2, GON4L, GPR35, GPSM1, GREB1, GTF2I, GTF3C3, GYG2, GZF1, H1-2, H2BC17,
HAUS3, HAUS4, HAVCR2, HAX1, HBP1, HCFC1, HDAC10, HDDC2, HDGF, HDHD5, HDLBP, HEATR6, HERC6, HIF1A, HIF1AN, HIVEP2, HLF, HMGA2, HMGB1, HMMR, HNRNPC, HNRNPK, HSD17B13, HSP90AA1, HSPA5,
HSPB1, HSPD1, ICE2, IFI27L2, IFT46, IGBP1, IGF2BP2, IGHMBP2, IKBKG, IKZF5, IL13RA2, IMMT, INF2, ING1, ING2, INO80C, INO80Cp, INO80D, INSIG1, INTS3, IQCB1, ISYNA1, ITPA, JTB, KANSL1,
KARS1, KCNA5, KCNJ6, KDM5B, KIAA0586, KIF18A, KLF11, KLHDC2, KLHL12, KLHL21, KPNA1, KPNA2, KPNA7, KPNB1, KRABD4, KRIT1, KRT16, KRT7, KRT80, KRT81, KTN1, KYNU, LARP1, LASP1, LCK,
LDHA, LDHB, LGALS1, LGALS4, LGALS9, LIMA1, LIMK2, LIMS1, LMAN1, LMBR1, LMF1, LMNA, LMO4, LONRF1, LRRC47, LRRC59, LSM4, LYSMD3, LYSMD4, LZTFL1, LZTR1, MAD2L1, MAGEC2, MAGED2, MAP1LC3B,
MAP3K8, MAP4, MAP7D1, MAPK14, MAPK3, MAPK7, MAPK8IP1, MAPK8IP2, MARS1, MATR3, MB21D2, MCM10, MDM4, MEAK7, MED15, MED29, MED6, MESD, MET, METTL17, MFGE8, MFSD2A, MICALL1, MIOS, MKS1,
MMP13, MMP17, MOK, MPHOSPH10, MRPL49, MRPL50, MRTFA, MSL3, MT-CO2, MT-CO3, MT1H, MTDH, MTHFD1L, MUC1, MUC21, MUCL1, MVK, MYH4, MYO10, MYO5C, NCF2, NCOA1, NCOR2, NDUFA13, NDUFAF7,
NDUFB9, NDUFV3, NEDD9, NEK1, NENF, NIBAN1, NIN, NIP7, NOB1, NOC3L, NOL9, NONO, NOS2, NOTUM, NOXA1, NPAS1, NPIPB3, NR1I2, NR4A1, NR5A2, NRF1, NRG1, NRP1, NTRK1, NUB1,
NUBPL, NUGGC, NUPR1, ODR4, OGDH, OGT, OSER1, OTUD4, OXA1L, P3H4, PA2G4, PACSIN3, PARD3, PARS2, PAX4, PCGF5, PCIF1, PCSK2, PCSK6, PCYOX1, PDCD11, PDIA3, PEPD, PEX1, PEX19,
PFKFB3, PGAM1, PGAM2, PGK1, PGR, PHF11, PHF19, PHF20, PI15, PIGT, PIH1D1, PKP4, PLAAT2, PLAAT3, PLK4, PLS3, PLXNB1, PMCH, PMPCA, POMGNT1, PON3, POTEE, POTEF, POU5F1B, PPA2,
PPAT, PPIP5K1, PPP1R8, PPP2CB, PPP2R3C, PPP2R5A, PPP2R5C, PPP4C, PRLR, PRMT5, PRPS2, PRPSAP1, PRSS50, PSD3, PSMA6, PSMB5, PSMC1, PSMC4, PSMC5, PSMD3, PSMD5, PSMD6, PTBP1, PTK6, PTOV1,
PTP4A1, PTP4A2, PTPMT1, PTPN13, PTPN14, PTPRN, PXYLP1, PYGB, PYROXD1, QARS, RAB13, RABEP1, RABEP2, RAE1, RAN, RAP1B, RARB, RBBP6, RBCK1, RBM15, RBM25, RBM48, RBM5, RBPJ, RC3H2,
RER1, RETSAT, REV1, RFC1, RGS12, RHBDL2, RHEB, RHNO1, RHOA, RIC3, RIMBP2, RIOK2, RLIM, RMND1, RNF128, RNF19A, RNF31, RNF43, RNF8, RNGTT, ROCK1, RPAP1, RPGRIP1L, RPL13, RPL28,
RPL29, RPL3, RPL7, RPL9, RPLP2, RPP30, RPS12, RPS15A, RPS16, RPS19, RPS20, RPS27, RPS29, RPS3, RPS6, RPS6KA2, RPS8, RRM1, RRM2, RTCB, RUVBL1, RXRB, RYR3, S100A11, SAFB,
SARNP, SART3, SCAF11, SCAP, SCARB2, SEC11A, SEL1L2, SEMA6B, SERPINB3, SESN2, SF3A3, SFXN4, SH2B1, SIGMAR1, SIKE1, SINHCAF, SIRT5, SLA2, SLBP, SLC11A2, SLC12A8, SLC22A9, SLC23A2, SLC25A29, SLC25A3,
SLC2A5, SLC38A2, SLC38A4, SLC38A5, SLC3A2, SLC46A3, SLC48A1, SLC66A1, SLC9A4, SLC9A6, SMAD1, SMAD2, SMARCC1, SMIM7, SMOX, SNCG, SNRPD2, SNX14, SOD2, SORBS2, SP100, SPECC1L, SPEF2, SPNS1, SRGAP2,
SRP14, SRPRB, SRSF1, SRSF11, SRXN1, ST13, STARD3, STC2, STEAP3, STIP1, STK11, STK3, STK4, STX4, SUCLA2, SUGT1, SULT1A1, SUMO1, SUPT16H, SYBU, SYCP1, SYNCRIP, SYNE4, TAOK2, TASP1,
TBC1D8B, TBX3, TCF7L2, TERF2, TESC, TESK1, TEX10, TFAM, TFAP2B, TFAP2C, TFDP3, TFF1, TGM2, THEMIS2, TIMP3, TMEM135, TMEM139, TMEM161A, TMEM176A, TMEM184A, TMEM238, TMEM259, TMEM63B, TMTC4, TNFRSF14,
TNKS2, TNRC18, TP53BP2, TP53I3, TP73, TPD52, TPD52L1, TPI1, TPM1, TPM2, TPM3, TPP2, TPR, TPT1, TPTE, TPX2, TRAF4, TRIM24, TRIM45, TRIP10, TRMT10C, TRPC4AP, TSR1, TUBB3, TUBG1,
TUFT1, TXN, TXNRD1, TYMS, UAP1, UBA3, UBE2K, UBE2S, UBE2V1, UBE3A, UBE3B, UBR4, UMPS, URGCP, URI1, USH1C, USP15, USP47, USP48, USP7, UTP25, UTP6, VARS1, VCPIP1, VHL,
VIM, VPS13C, VPS54, VWF, WBP1L, WDCP, WDR5, WDR77, WDR82, WNK1, WRAP73, WWOX, WWP1, YIPF2, YKT6, YPEL3, YTHDF2, YWHAG, YWHAQ, ZBED8L, ZBTB14, ZBTB17, ZBTB35, ZC3H14, ZC4H2,
ZCCHC3, ZDHHC7, ZFHX3, ZFR, ZFYVE26, ZG16, ZKSCAN1, ZMYND8, ZNF132, ZNF133, ZNF134, ZNF135, ZNF136, ZNF138, ZNF140, ZNF141, ZNF142, ZNF143, ZNF154, ZNF155, ZNF202, ZNF211, ZNF322, ZNF324B, ZNF396,
ZNF397, ZNF407, ZNF513, ZNF519, ZNF574, ZNF608, ZNF621, ZNF664, ZNHIT6, ZRSR2, ZSCAN21, ZSCAN32, ZW10
